Disease: multiple congenital anomalies-hypotonia-seizures syndrome 2
Species: Xenopus laevis
Database: Alliance of Genome Resources disease annotations
Description: A multiple congenital anomalies-hypotonia-seizures syndrome that is characterized by X-linked recessive inheritance of dysmorphic features, neonatal hypotonia, myoclonic seizures and variable abnormalities involving the central nervous, cardiac, and urinary systems that has material basis in mutation in the PIGA gene on chromosome Xp22.
Identifier: DOID:0080139
Synonyms: DEE20; developmental and epileptic encephalopathy 20; early infantile epileptic encephalopathy 20; EIEE20; glycosylphosphatidylinositol biosynthesis defect 4; GPIBD4
Parent terms: is a early infantile epileptic encephalopathy; is a X-linked recessive disease; is a multiple congenital anomalies-hypotonia-seizures syndrome; is a developmental and epileptic encephalopathy
Evidence codes: IEA electronic annotation

Associated genes (1):
- piga.L (phosphatidylinositol glycan anchor biosynthesis class A L homeolog): implicated via orthology, IEA based on PIGA (Hsa)
